Organism: Saccharomyces cerevisiae S288C
Source: Saccharomyces Genome Database phenotype annotations

Genes whose perturbation gives this phenotype (1):
- PEX3 (Pex3p): null, classical genetics, log2 ratio of pex3/WT < −0.2 PMID:41612055

Phenotype: chemical compound accumulation: decreased (pantothenate)
Parent terms: is a chemical compound accumulation: decreased
